GO term: cytoskeleton-dependent intracellular transport
Species: Danio rerio
Database: Gene Ontology annotations
Description: The directed movement of substances along cytoskeletal fibers such as microfilaments or microtubules within a cell.
Identifier: GO:0030705
Parent terms: is a intracellular transport
Child terms with annotated genes: transport along microtubule (64); vesicle cytoskeletal trafficking (19)
Aspect: biological process
Evidence codes: IBA biological aspect of ancestor; IEA electronic annotation

Genes annotated directly (3):
- hook1 (hook microtubule tethering protein 1): involved in, IEA; IBA
- ccdc88c (coiled-coil and HOOK domain protein 88C): involved in, IEA; IBA
- ccdc88b (coiled-coil and HOOK domain protein 88B): involved in, IEA; IBA

Genes annotated directly: involved in, IEA (4):
- hook2 (hook microtubule tethering protein 2)
- ccdc88ab (coiled-coil and HOOK domain protein 88ab)
- hook3 (hook microtubule tethering protein 3)
- ccdc88aa (coiled-coil and HOOK domain protein 88a)

Genes annotated directly: involved in, IBA (16):
kif13ba, kif2a, kif7, kif23, kif21a, kif22, kif3cb, kif25, kif3b, kif20ba, map6a, kif2c, map6d1, map6b, kif20a, kif13bb

Further genes annotated to more specific terms (65):
- arhgap21b (Rho GTPase activating protein 21b)
- arl8a (ARF like GTPase 8A)
- arl8ba (ARF like GTPase 8Ba)
- arl8bb (ARF like GTPase 8Bb)
- bicdl1 (BICD family like cargo adaptor 1)
- bicdl2 (BICD family like cargo adaptor 2)
- borcs5 (BLOC-1 related complex subunit 5)
- cep131 (centrosomal protein 131)
- clstn1 (calsyntenin 1)
- daw1 (dynein assembly factor with WD repeats 1)
- dctn2 (dynactin subunit 2)
- dtnbp1a (dystrobrevin binding protein 1a)
- dync1i2a (dynein, cytoplasmic 1, intermediate chain 2a)
- dync1i2b (dynein, cytoplasmic 1, intermediate chain 2b)
- dync2h1 (dynein cytoplasmic 2 heavy chain 1)
- dync2i1 (dynein 2 intermediate chain 1)
- dync2li1 (dynein, cytoplasmic 2, light intermediate chain 1)
- dynlt2b (dynein light chain Tctex-type 2B)
- f8a (coagulation factor VIII associated)
- htt (huntingtin)
- ift122 (intraflagellar transport 122 homolog (Chlamydomonas))
- ift140 (intraflagellar transport 140 homolog (Chlamydomonas))
- ift172 (intraflagellar transport 172)
- ift20 (intraflagellar transport 20 homolog (Chlamydomonas))
- ift46 (intraflagellar transport 46 homolog (Chlamydomonas))
- ift54 (intraflagellar transport 54)
- ift56 (intraflagellar transport 56)
- ift57 (intraflagellar transport 57 homolog (Chlamydomonas))
- ift70 (intraflagellar transport 70)
- ift74 (intraflagellar transport 74)
- ift88 (intraflagellar transport 88 homolog)
- kif16bb (kinesin family member 16Bb)
- kif17 (kinesin family member 17)
- kif1aa (kinesin family member 1Aa)
- kif1ab (kinesin family member 1Ab)
- kif1b (kinesin family member 1B)
- kif3a (kinesin family member 3A)
- kif5aa (kinesin family member 5A, a)
- kif5c (kinesin family member 5C)
- kifbp (kinesin family binding protein)
- mfn2 (mitofusin 2)
- mgarpa (mitochondria localized glutamic acid rich protein a)
- mgarpb (mitochondria localized glutamic acid rich protein b)
- ndel1a (nudE neurodevelopment protein 1-like 1a)
- ndel1b (nudE neurodevelopment protein 1-like 1b)
- psen2 (presenilin 2)
- rhot1a (ras homolog family member T1a)
- rhot2 (ras homolog family member T2)
- si:ch211-235m3.5 (si:ch211-235m3.5)
- spast (spastin)
- stard9 (StAR-related lipid transfer (START) domain containing 9)
- stau2 (staufen double-stranded RNA binding protein 2)
- synj1 (synaptojanin 1)
- tmem108 (transmembrane protein 108)
- tmem201 (transmembrane protein 201)
- trak1a (trafficking protein, kinesin binding 1a)
- trim46a (tripartite motif containing 46a)
- trim46b (tripartite motif containing 46b)
- ttc21a (tetratricopeptide repeat domain 21A)
- ttc21b (tetratricopeptide repeat domain 21B)
- tulp3 (TUB like protein 3)
- vamp7 (vesicle associated membrane protein 7)
- vezt (vezatin, adherens junctions transmembrane protein)
- wdr19 (WD repeat domain 19)
- wdr35 (WD repeat domain 35)
